GO term: ribonucleoprotein granule
Species: Mus musculus
Database: Gene Ontology annotations
Description: A non-membranous macromolecular complex containing proteins and translationally silenced mRNAs. RNA granules contain proteins that control the localization, stability, and translation of their RNA cargo. Different types of RNA granules (RGs) exist, depending on the cell type and cellular conditions.
Identifier: GO:0035770
Synonyms: mRNP granule; RNP granule
Parent terms: is a intracellular membraneless organelle; is a supramolecular complex
Child terms with annotated genes: cytoplasmic ribonucleoprotein granule (275); nuclear ribonucleoprotein granule (562)
Aspect: cellular component
Further genes annotated only to more specific terms: 798
Evidence codes: IBA biological aspect of ancestor; IDA direct assay; IEA electronic annotation; ISO sequence orthology; ISS sequence or structural similarity

Genes annotated directly (10):
- Fastkd2 (FAST kinase domains 2): is active in, IBA | located in, ISS; IEA; ISO
- Fastkd5 (FAST kinase domains 5): is active in, IBA | located in, ISS; IEA; ISO
- Fxr1 (FMR1 autosomal homolog 1): located in, IDA PMID:22022532
- Grsf1 (G-rich RNA sequence binding factor 1): located in, ISS; ISO
- Hnrnpa3 (heterogeneous nuclear ribonucleoprotein A3): located in, ISO; IEA
- Rpusd3 (RNA pseudouridylate synthase domain containing 3): located in, IEA; ISO
- Rpusd4 (RNA pseudouridylate synthase domain containing 4): located in, IEA; ISO
- Trub2 (TruB pseudouridine (psi) synthase family member 2): located in, IEA; ISO
- Ythdc2 (YTH domain containing 2): located in, IDA PMID:29087293
- Zar1 (zygote arrest 1): is active in, IDA (part of primary oocyte) PMID:36264786

Genes annotated directly: located in, ISS; IEA; ISO (4):
Ddx28, Dhx30, Hnrnpl, Tdrd7

Genes annotated directly: is active in, IBA (4):
Fastkd3, Fastk, Fastkd1, Tbrg4
